Organism: Homo sapiens
Source: Rat Genome Database disease ontology annotations
Evidence codes: IAGP association of genotype and phenotype

Genes annotated directly (7):
- EZH2 (enhancer of zeste 2 polycomb repressive complex 2 subunit): IAGP from ClinVar PMID:20601954
- PTCH1 (patched 1): IAGP from ClinVar PMID:21163964
- GLI2 (GLI family zinc finger 2): IAGP from ClinVar PMID:22820256
- DDX3X (DEAD-box helicase 3 X-linked): IAGP from ClinVar PMID:22722829
- BRCA2 (BRCA2 DNA repair associated): IAGP from ClinVar PMID:25741868
- AKT1 (AKT serine/threonine kinase 1): IAGP from ClinVar PMID:17611497
- SMARCA4 (SWI/SNF related BAF chromatin remodeling complex subunit ATPase 4): IAGP from ClinVar PMID:21163964

Disease: medulloblastoma SHH activated and TP53 wild-type
A medulloblastoma SHH activated that is characterized as a molecular subtype by activation of the sonic hedgehog (SHH) pathway and the absence of TP53 mutations.
Identifier: DOID:0080705
Synonyms: Medulloblastoma SHH-Activated TP53-Wildtype
Parent terms: is a medulloblastoma SHH activated
